# proteasome regulatory particle, base subcomplex

Organism: Nakaseomyces glabratus CBS 138
Source: Gene Ontology annotations
Aspect: cellular component
Evidence codes: IEA electronic annotation

The subcomplex of the proteasome regulatory particle that directly associates with the proteasome core complex.

Genes annotated directly (3):
- CAGL0K09526g: part of, IEA
- CAGL0I04884g: part of, IEA
- CAGL0A02750g: part of, IEA

Identifier: GO:0008540
Parent terms: is a protein-containing complex; part of proteasome regulatory particle
